TRHDE-AS1
Homo sapiens, Enrichr library lncHUB lncRNA Co-Expression

Set type: genes whose expression correlates most with the named gene across public RNA-seq samples
Resource: https://amp.pharm.mssm.edu/lnchub/

Genes (100):
SPAM1, BICC1, DYNC2LI1, BTNL9, SLCO4C1, FZD4, TPK1, SPX, ACOX1, CCSER1, FAM13A, LIN7A, LIPE, CCDC198, TRHDE, CIDEA, PTGER3, IQCM, CLCN5, GAREM1, ARHGAP24, PAN2, ACSL1, POU3F3, ADIPOQ,
GALNT14, AQP7, FSCB, CYREN, SPTLC3, ADIRF, TMEM51, FXYD2, SIK2, ACVR1C, ACER2, SNX29, AVPR1A, BIVM, ZNF91, SLC3A1, SGK2, DAPK1, GCNT4, PREPL, MINDY2, HNF1B, HAVCR1, TAMM41, SLC19A3,
FXYD6-FXYD2, C14orf180, LEP, SLC15A5, ZNF320, GPD1, SLC16A7, BRAF, ITM2B, CD300LG, CLTRN, ACACB, ASIC5, PLIN4, ANO6, ACSM6, PLEKHH2, OGDHL, LGALS12, TRABD2B, GALNT11, ARHGEF28, PNPLA2, PKHD1, PAX2,
LPL, PLAAT3, TRARG1, TMEM139, PRKAR2B, DPY19L2, NHERF4, CD36, EIF4EBP2, SCIN, GPAM, PPARG, KANSL1L, PKD2, LAMB1, OXR1, FAM149A, FHL1, PLIN1, KLF8, PTH2R, SLC2A11, SIM1, CIDEC, EVC
